meiotic gene conversion
Macaca mulatta, Gene Ontology annotations

The cell cycle process in which genetic information is transferred from one helix to another. It often occurs in association with general genetic recombination events, and is believed to be a straightforward consequence of the mechanisms of general recombination and DNA repair. For example, meiosis might yield three copies of the maternal version of an allele and only one copy of the paternal allele, indicating that one of the two copies of the paternal allele has been changed to a copy of the maternal allele.

Identifier: GO:0006311
Synonyms: gene conversion without reciprocal crossover
Parent terms: is a gene conversion; is a meiosis I cell cycle process
Aspect: biological process
Evidence codes: IEA electronic annotation

Genes annotated directly (1):
- TEX11 (testis expressed 11): involved in, IEA
